regulation of G1/S transition of mitotic cell cycle
Nakaseomyces glabratus CBS 138, Gene Ontology annotations

Any signaling pathway that modulates the activity of a cell cycle cyclin-dependent protein kinase to modulate the switch from G1 phase to S phase of the mitotic cell cycle.

Identifier: GO:2000045
Parent terms: is a regulation of mitotic cell cycle phase transition; is a regulation of cell cycle G1/S phase transition
Regulates: regulates G1/S transition of mitotic cell cycle
Child terms with annotated genes: positive regulation of G1/S transition of mitotic cell cycle (4); negative regulation of G1/S transition of mitotic cell cycle (5)
Aspect: biological process
Evidence codes: IEA electronic annotation

Genes annotated directly (3):
- CAGL0I05852g: acts upstream of or within, IEA
- CAGL0J08822g: acts upstream of or within, IEA
- CAGL0L10648g: acts upstream of or within, IEA

Further genes annotated to more specific terms (7):
- CAGL0A00605g
- CAGL0D01826g
- PHO85 (cyclin-dependent serine/threonine-protein kinase PHO85)
- GCN2 (serine/threonine-protein kinase GCN2)
- CAGL0H07535g
- CAGL0F01397g
- CAGL0F00495g
